Organism: Homo sapiens
Source: Enrichr library Jensen DISEASES
Set type: genes associated with a disease
Resource: http://diseases.jensenlab.org/

Genes (15):
VWA7 ATP6V1A KIF1C GTPBP1 CRISP1 CRISP2 TAF1B RNASE10 IFNA2 CD4 LSM2 GJB6 CBY1 GTF2H4 EPPIN-WFDC6

Set: Orchitis
